M.dlpaa
Caenorhabditis elegans, Alliance of Genome Resources curated wild-type expression

post-embryonic cell of pedigree M.dlpaa, only present in male.

Identifier: WBbt:0007166
Parent terms: is a post-embryonic cell; is a male sex myoblast

Genes expressed here (5):
- ceh-34 (Homeobox protein ceh-34): (Nematoda Life Stage, in situ reporter) PMID:19427847
- egl-15 (Myoblast growth factor receptor egl-15;receptor protein-tyrosine kinase): (Nematoda Life Stage, immunohistochemistry) PMID:15115754
- dig-1 (Mesocentin): (Nematoda Life Stage, in situ reporter) PMID:16887823
- unc-73 (CRAL-TRIO domain-containing protein;DH domain-containing protein;Rho guanine nucleotide exchange factor 26;Triple functional domain protein): (Nematoda Life Stage, in situ reporter) PMID:9529254
- cye-1 (G1/S-specific cyclin-E): (Nematoda Life Stage, immunohistochemistry) PMID:12606285
